# GOBP_DNA_TEMPLATED_TRANSCRIPTION_TERMINATION

Organism: Mus musculus
Source: MSigDB 2026.2.Mm, GO biological process

DNA-templated transcription termination

Members (42):
Cavin1 Crcp Lipe Maz Mterf1a Mterf1b Mterf2 Pcf11 Per2 Polr1c Polr1d Polr1h Polr2a Polr2e Polr2f Polr2h Polr2k Polr2l Polr3a Polr3b Polr3c Polr3d Polr3e Polr3f Polr3g
Polr3h Polr3k Ppp1ca Ppp1r10 Prmt5 Prr3 Scaf4 Scaf8 Setx Smn1 Ssu72 Ttf1 Ttf2 Wnk1 Xrn2 Zgrf1 Zmpste24

Exact source: GO:0006353
